Compounds and their targets, Probes & Drugs
Organism: Homo sapiens

PD190426: SCN5A (biochemical pActivity 5.1); KCNH2 (biochemical pActivity 5.4)
PD129165: SCN5A (biochemical pActivity 5.11; cellular pActivity 5.11); SCN9A (biochemical pActivity 7.98; cellular pActivity 7.98)
PD190258: SCN5A (biochemical pActivity 5.12)
PD191976: SCN5A (biochemical pActivity 5.12; cellular pActivity 5.12); SCN9A (biochemical pActivity 6.09; cellular pActivity 6.09)
PD190022: SCN5A (biochemical pActivity 5.12; cellular pActivity 5.12); SCN9A (biochemical pActivity 6.38; cellular pActivity 6.38)
PD189350: SCN5A (biochemical pActivity 5.13; cellular pActivity 5.13); SCN9A (biochemical pActivity 5.73; cellular pActivity 5.73)
PD190024: SCN5A (biochemical pActivity 5.14; cellular pActivity 5.14); SCN9A (biochemical pActivity 6.49; cellular pActivity 6.49)
PD192233: SCN5A (biochemical pActivity 5.14; cellular pActivity 5.14); SCN9A (biochemical pActivity 6.96; cellular pActivity 6.96)
PD191978: SCN5A (biochemical pActivity 5.14; cellular pActivity 5.14); SCN9A (biochemical pActivity 7.62; cellular pActivity 7.62)
PD189381: SCN5A (biochemical pActivity 5.14; cellular pActivity 5.14); SCN9A (biochemical pActivity 8.03; cellular pActivity 8.03)
PD191534: SCN5A (biochemical pActivity 5.14; cellular pActivity 5.14); SCN9A (biochemical pActivity 8.22; cellular pActivity 8.22)
PD190410: SCN5A (biochemical pActivity 5.16; cellular pActivity 5.16); SCN9A (biochemical pActivity 5.82; cellular pActivity 5.82)
PD190025: SCN5A (biochemical pActivity 5.16; cellular pActivity 5.16); SCN9A (biochemical pActivity 6.51; cellular pActivity 6.51)
PD192312: SCN5A (biochemical pActivity 5.17; cellular pActivity 5.17); SCN9A (biochemical pActivity 6.44; cellular pActivity 6.44)
PD190060: SCN5A (biochemical pActivity 5.17; cellular pActivity 5.17); SCN9A (biochemical pActivity 6.4; cellular pActivity 6.4)
PD192083: SCN5A (biochemical pActivity 5.17; cellular pActivity 5.76)
PD192103: SCN5A (biochemical pActivity 5.19; cellular pActivity 5.19)
PD191974: SCN5A (biochemical pActivity 5.19; cellular pActivity 5.19); SCN9A (biochemical pActivity 7.18; cellular pActivity 7.18)
PD192319: SCN5A (biochemical pActivity 5.19; cellular pActivity 5.19); SCN9A (biochemical pActivity 7.78; cellular pActivity 7.78)
PD190243: SCN5A (biochemical pActivity 5.1; cellular pActivity 5.1); KCNH2 (cellular pActivity 4.8); SCN9A (biochemical pActivity 6.8; cellular pActivity 6.8)
PD189734: SCN5A (biochemical pActivity 5.1; cellular pActivity 5.1); SCN9A (biochemical pActivity 6.12; cellular pActivity 6.12)
PD190441: SCN5A (biochemical pActivity 5.2); KCNH2 (biochemical pActivity 4.7); SCN9A (biochemical pActivity 6.6; cellular pActivity 6.6)
PD190424: SCN5A (biochemical pActivity 5.2); KCNH2 (biochemical pActivity 4.7); SCN9A (biochemical pActivity 7.6; cellular pActivity 7.6)
PD190430: SCN5A (biochemical pActivity 5.2); KCNH2 (biochemical pActivity 5.2); SCN9A (biochemical pActivity 7.49; cellular pActivity 7.5)
PD190433: SCN5A (biochemical pActivity 5.2); KCNH2 (biochemical pActivity 5.2); SCN9A (biochemical pActivity 7.4; cellular pActivity 7.4)
PD190439: SCN5A (biochemical pActivity 5.2); KCNH2 (biochemical pActivity 5.2); SCN9A (biochemical pActivity 7.6; cellular pActivity 7.6)
PD190425: SCN5A (biochemical pActivity 5.2); SCN9A (biochemical pActivity 6.4; cellular pActivity 6.4)
PD189727: SCN5A (biochemical pActivity 5.21; cellular pActivity 5.21); KCNH2 (cellular pActivity 5.29); SCN9A (biochemical pActivity 6.51; cellular pActivity 6.51)
PD189357: SCN5A (biochemical pActivity 5.22)
PD191745: SCN5A (biochemical pActivity 5.22; cellular pActivity 5.22); SCN9A (biochemical pActivity 7.44; cellular pActivity 7.44)
PD190457: SCN5A (biochemical pActivity 5.23; cellular pActivity 5.23)
PD189439: SCN5A (biochemical pActivity 5.23; cellular pActivity 5.23); SCN9A (biochemical pActivity 6.77; cellular pActivity 6.77)
PD192423: SCN5A (biochemical pActivity 5.23; cellular pActivity 5.23); SCN9A (biochemical pActivity 6.98; cellular pActivity 6.98)
PD191675: SCN5A (biochemical pActivity 5.23; cellular pActivity 5.23); SCN9A (biochemical pActivity 7.49; cellular pActivity 7.5)
PD189128: SCN5A (biochemical pActivity 5.24; cellular pActivity 5.24); SCN9A (biochemical pActivity 5.74; cellular pActivity 5.74)
PD191966: SCN5A (biochemical pActivity 5.24; cellular pActivity 5.24); SCN9A (biochemical pActivity 6.81; cellular pActivity 7.12)
PD189261: SCN5A (biochemical pActivity 5.25; cellular pActivity 5.25); SCN2A (biochemical pActivity 5.57; cellular pActivity 5.57)
PD186919: SCN5A (biochemical pActivity 5.25; cellular pActivity 5.25); SCN2A (biochemical pActivity 5.58; cellular pActivity 5.58)
PD191702: SCN5A (biochemical pActivity 5.25; cellular pActivity 5.25); SCN9A (biochemical pActivity 6.55; cellular pActivity 6.72)
PD192279: SCN5A (biochemical pActivity 5.25; cellular pActivity 5.25); SCN9A (biochemical pActivity 6.82; cellular pActivity 6.82)
